Relations of Homo sapiens PNPLA5 in curated interaction databases, through Pathway Commons

PNPLA5 interacts with APPBP2 (IntAct/BioGRID) [PMID 32296183]; AURKB (BioGRID) [PMID 31586073]; BAG3 (IntAct/BioGRID) [PMID 28514442, 33961781]; BAG5 (BioGRID) [PMID 33961781]; CCT2 (IntAct/BioGRID) [PMID 28514442, 33961781]; CCT3 (IntAct/BioGRID) [PMID 28514442, 33961781]; CCT4 (IntAct/BioGRID) [PMID 28514442, 33961781]; CCT5 (BioGRID) [PMID 33961781]; CCT6A (BioGRID) [PMID 33961781]; CCT7 (BioGRID) [PMID 33961781]; CIT (BioGRID) [PMID 31586073]; DCAF10 (BioGRID) [PMID 33961781]; DNAJC7 (BioGRID) [PMID 33961781]; ECT2 (BioGRID) [PMID 31586073]; GGT7 (BioGRID) [PMID 33961781]; HSP90AA4P (IntAct) [PMID 28514442]; HSP90AB1 (BioGRID) [PMID 33961781]; HSPA1A (BioGRID) [PMID 33961781]; HSPA1B (BioGRID) [PMID 33961781]; HSPA2 (BioGRID) [PMID 33961781]; HSPA4 (BioGRID) [PMID 33961781]; HSPA6 (BioGRID) [PMID 33961781]; HSPA7 (BioGRID) [PMID 33961781]; HSPA8 (IntAct/BioGRID) [PMID 28514442, 33961781]; ICAM5 (BioGRID) [PMID 33961781].
PNPLA5 interacts with KIF14 (BioGRID) [PMID 31586073]; KIF20A (BioGRID) [PMID 31586073]; KIF23 (BioGRID) [PMID 31586073]; PHKA1 (BioGRID) [PMID 28514442, 33961781]; PRKN (BioGRID) [PMID 35509820]; RPS27A (BioGRID) [PMID 28514442, 33961781]; STIP1 (IntAct/BioGRID) [PMID 28514442, 33961781]; STUB1 (BioGRID) [PMID 33961781]; TCP1 (BioGRID) [PMID 33961781]; TUSC2 (BioGRID) [PMID 33961781]; UBA52 (IntAct/BioGRID) [PMID 28514442, 33961781]; UBB (BioGRID) [PMID 28514442, 33961781]; UBC (BioGRID) [PMID 28514442, 33961781].